Organism: Caenorhabditis elegans
Source: Alliance of Genome Resources curated wild-type expression

Genes expressed here (3):
- ceh-13 (Homeobox protein ceh-13): (Nematoda Life Stage, immunohistochemistry) PMID:10068646; (Nematoda Life Stage, immunohistochemistry) PMID:9334268
- egl-18 (Putative transcription factor egl-18): (Nematoda Life Stage, in situ reporter) PMID:11532911
- elt-6 (Transcription factor elt-6): (Nematoda Life Stage, in situ reporter) PMID:11532911

Structure: ABarppa
embryonic cell
Identifier: WBbt:0006250
Parent terms: is a embryonic cell
